regulation of supramolecular fiber organization (GO:1902903)
Danio rerio, FishEnrichr library GO Biological Process 2018

Set type: genes annotated to a Gene Ontology biological process

Genes (15):
smyd2a, ssh2a, map1sa, brk1, map1sb, ssh1b, ift54, camsap1b, si:ch211-203d1, ssh2b, rbm24a, map1ab, map1b, map1aa, ssh1a
